Escherichia coli 536: curated Gene Ontology annotations
Source: UniProt-GOA
Evidence codes: EXP inferred from experiment; IDA direct assay; ISS sequence or structural similarity

cytoplasm (cellular component, GO:0005737)
- frmA (S-(hydroxymethyl)glutathione dehydrogenase): located in, ISS
- trmJ (tRNA (cytidine/uridine-2'-O-)-methyltransferase TrmJ): located in, ISS
- frmR (Transcriptional repressor FrmR): located in, ISS

extracellular region (cellular component, GO:0005576)
- cdiA (tRNA nuclease CdiA): located in, EXP PMID:23469034

host cell cytoplasm (cellular component, GO:0030430)
- cdiA: located in, IDA PMID:23469034

periplasmic space (cellular component, GO:0042597)
- gsiB (Glutathione-binding protein GsiB): located in, ISS
- ugpB (sn-glycerol-3-phosphate-binding periplasmic protein UgpB): located in, ISS

plasma membrane (cellular component, GO:0005886)
- ugpE (sn-glycerol-3-phosphate transport system permease protein UgpE): located in, ISS
- gsiD (Glutathione transport system permease protein GsiD): located in, ISS
- ugpA (sn-glycerol-3-phosphate transport system permease protein UgpA): located in, ISS
- leuE (Leucine efflux protein): located in, ISS
- eamB (Cysteine/O-acetylserine efflux protein): located in, ISS
- ycjV (Maltose import ATP-binding protein YcjV): located in, ISS
- gsiA (Glutathione import ATP-binding protein GsiA): located in, ISS
- gsiC (Glutathione transport system permease protein GsiC): located in, ISS
- ttdT (L-tartrate/succinate antiporter): located in, ISS

glycerol metabolic process (biological process, GO:0006071)
- glpK (Glycerol kinase): involved in, ISS

ABC-type maltose transporter activity (molecular function, GO:0015423)
- ycjV: enables, ISS

RNA endonuclease activity (molecular function, GO:0004521)
- cdiA: enables, IDA PMID:21085179

S-(hydroxymethyl)glutathione dehydrogenase (NAD+) activity (molecular function, GO:0106322)
- frmA: enables, ISS

S-(hydroxymethyl)glutathione dehydrogenase (NADP+) activity (molecular function, GO:0106321)
- frmA: enables, ISS

S-nitrosoglutathione reductase (NADH) activity (molecular function, GO:0080007)
- frmA: enables, ISS

alcohol dehydrogenase (NAD+) activity (molecular function, GO:0004022)
- frmA: enables, ISS

alpha,alpha-trehalose-phosphate synthase (UDP-forming) activity (molecular function, GO:0003825)
- otsA (Trehalose-6-phosphate synthase): enables, ISS

glycerol kinase activity (molecular function, GO:0004370)
- glpK: enables, ISS

magnesium ion binding (molecular function, GO:0000287)
- cof (HMP-PP phosphatase): enables, ISS

phosphatase activity (molecular function, GO:0016791)
- cof: enables, ISS

protein homodimerization activity (molecular function, GO:0042803)
- hemF (Oxygen-dependent coproporphyrinogen-III oxidase): enables, ISS

protoporphyrin ferrochelatase activity (molecular function, GO:0004325)
- efeB (Deferrochelatase): enables, ISS

tRNA (cytidine(32)-2'-O-ribose)-methyltransferase activity (molecular function, GO:0106339)
- trmJ: enables, ISS

tRNA (cytidine(32)/uridine(32)-2'-O-ribose)-methyltransferase activity (molecular function, GO:0160206)
- trmJ: enables, ISS

tRNA-specific ribonuclease activity (molecular function, GO:0004549)
- cdiA: enables, IDA PMID:21085179
